cellular calcium ion homeostasis (GO:0006874)
Drosophila melanogaster, FlyEnrichr library GO Biological Process 2018

Set type: genes annotated to a Gene Ontology biological process

Genes (29):
Stim, Seipin, EMRE, PMCA, CG1090, CG1840, Trpml, zyd, trp, CG12061, MCU, Oamb, Nckx30C, Trpgamma, CG43321, trpl, SPoCk, anne, Cbp53E, sesB, SERCA, CG6230, CG33932, up, CG45062,
CG17167, CG45063, SelG, Itpr
